Organism: Homo sapiens
Source: Enrichr library Reactome Pathways 2024
Set type: genes taking part in a curated pathway
Resource: https://reactome.org/download-data

Genes (39):
AICDA, DPPA3, H2AB1, H2AC14, H2AC18, H2AC20, H2AC4, H2AC6, H2AC7, H2AJ, H2AX, H2AZ2, H2BC1, H2BC11, H2BC12, H2BC12L, H2BC13, H2BC14, H2BC15, H2BC17, H2BC21, H2BC26, H2BC3, H2BC4, H2BC5,
H2BC9, H3-3A, H3C15, H3C8, H4C1, KDM5A, KDM5B, KDM6A, KDM6B, METTL23, STPG4, TET3, UHRF1, UNG

Gene set: Chromatin Modifications During The Maternal To Zygotic Transition (MZT)
